ZBTB1 (zinc finger and BTB domain containing 1)
Homo sapiens, ChEA3 tissue library, colon

Content: genes co-expressed with the factor in samples of this tissue

Co-expressed genes (300):
PPP4R3A, H2BC4, H2BC15, ARID4B, TMX1, RSBN1L, H2BC7, SOCS4, ZNF654, H4C3, H3C8, HP1BP3, SF3B1, H4C15, REST, DOP1A, RHOT1, MTDH, ZNF148, H4C8, MAN1A2, POMK, SGMS1, ATP7A, H2BC6,
H2BC13, ERCC8, DPP8, ATF2, SCCPDH, FECH, MSL2, UBR3, DTD2, H2AC11, BACH1, PPIG, RP11-244H3.4, ZFR, NAA16, ZNF586, H2AC19, TMEM243, DDX20, TENT2, PKN2, NCR3LG1, NSMAF, SPTLC1, ZFX,
SPRTN, ATF1, OXNAD1, RP11-449H3.3, NAA30, KLHL28, FGFR1OP2, METTL14, GPHN, PIAS1, GPER1, SP3, H3C6, PRPF40A, NUP54, STAM2, CWC22, ANKAR, RTRAF, CAPN7, AP4E1, RETREG3, ZNF507, SPIDR, MED23,
UBA5, RP11-20I23.3, CCNT2, TRMO, ECD, CARINH, BRME1, GRHL2, ZNF232, ZNF606, HIBADH, CCDC7, SS18, ZNF800, ZNF45, TMED5, AC241585.1, PCCA, MFSD8, UFM1, MIPEP, ZNF124, TBC1D23, NPHP3-ACAD11, GOLGA7,
CCDC18, RP11-497H16.7, SUPT7L, PIBF1, ZNF92, NDC1, AC004980.7, SYNJ2BP-COX16, SDAD1, ATXN1, NR2C1, UVRAG, TMSB4XP4, TIGAR, MINDY2, C14orf119, GPR15, ARMCX5, POLE2, GPN1, CYTH1, SLC38A6, SLC25A15, DR1, FARS2,
NBN, TRMT13, SRFBP1, CUX1, SFMBT1, RNPC3, ZBTB33, VCPKMT, PDSS2, SNX6, F8A3, UBE2L5, TTC17, CAAP1, TBC1D31, PPP1R2, PTPDC1, CDC14A, DENND10, ZNF226, KCNB2, AC011513.3, ASCC1, ERI2, SUZ12,
KDM7A, RNF146, ISCA1, CCDC134, WAPL, CDKAL1, ZNRF2, HDAC2, DCUN1D1, ARB2A, RNF169, GATB, CREBRF, ZNF292, SMARCA5, NOL7, WRN, SRP54-AS1, C1orf162, H2BC27P, H4C5, CACUL1, GOLGA5, DCAF6, RP11-77K12.1,
DHX36, SMIM15, ZNF451, RP11-717K11.2, PRPF18, BID, ESCO1, NMNAT3, YIPF5, ZNHIT6, ROCK1, PLPBP, H1-4, RP11-255H23.2, GNAT3, RABGAP1, AC104532.2, HPS3, YES1, PLPP6, ABCC11, LRRC24, COMMD10, SUPT3H, LINS1,
H2BC12L, RPL17P22, NDUFC2-KCTD14, FNDC3B, TIMM9, DPY19L1P2, ZBTB7C, SBDSP1, MCEE, BTBD7, PHIP, RP11-302M6.4, TTC33, POU2F1, DNAJC15, RP11-80H5.5, GTF2IP5, H2BP1, ZNF852, BRK1, RP11-667F9.1, NDUFA7, BTBD1, GMCL1, OST4,
RP11-849H4.2, SPTY2D1, INTS4, CYTIP, NSUN7, SLC29A3, RP11-26J3.4, TBK1, GTF2E1, STAM, SRPRB, RABGEF1, ANKRD13C, FSAF1, RP11-561C5.4, RBM48, TANC1, NDP, EOGT, LOXL1, ATAD2B, CCNE2, UBE2D1, KATNA1, STARD5,
MRFAP1L1, NAALADL2, NVL, TMEM217, H2BC9, RNF14, HACE1, TIGD2, GANC, ZNF721, H2BC12, KYAT3, CD36, GALNT8, BLOC1S2, MARCHF3, FRG1HP, PRKCI, RIT1, RNASE6, TMLHE, IFNA1, KPNA1, H3C7, ANAPC10,
RP11-196G11.1, ELF2, SLC25A3, BLOC1S4, VPS50, GPATCH2L, SNURF, C21orf91, OXR1, BBS1, VSNL1, MSX2, CDKN2AIP, MEAF6, STOX1, H2AC12, TTC5, IFT74, CTPS2, ETV7, SNRNP40, ALKBH1, DCTD, LGALS3, ZNF767P
